Organism: Homo sapiens
Source: miEAA, miRBase Seed family mature

microRNAs (1):
hsa-miR-618

microRNA set: AACUCUA
